Gene set: hypo
Species: Homo sapiens
Database: Harmonizome dataset GeneRIF Biological Term Annotations
Set type: biological term
Association: gene-biological term associations from literature-supported statements describing functions of genes
Measurement: association by literature curation

Genes (13):
- ABCB1 (ATP binding cassette subfamily B member 1)
- APLN (apelin)
- CGA (glycoprotein hormones, alpha polypeptide)
- CHD6 (chromodomain helicase DNA binding protein 6)
- CST3 (cystatin C)
- CXCL10 (C-X-C motif chemokine ligand 10)
- LRRFIP1 (LRR binding FLII interacting protein 1)
- MYCN (MYCN proto-oncogene, bHLH transcription factor)
- RARB (retinoic acid receptor beta)
- RB1 (RB transcriptional corepressor 1)
- TCEA1 (transcription elongation factor A1)
- THRA (thyroid hormone receptor alpha)
- THRB (thyroid hormone receptor beta)
